Organism: Homo sapiens
Source: Enrichr library Rare Diseases AutoRIF ARCHS4 Predictions
Set type: genes associated with a disease
Resource: https://amp.pharm.mssm.edu/geneshot/

Genes (200):
ABCC1, ABCD1, ACIN1, ACTN4, AKT1, AKT1S1, ANAPC2, ANKRD52, ANXA11, AP3D1, APH1A, ARFGAP1, ARHGEF11, ARHGEF2, ASXL1, ATP13A1, ATXN2L, ATXN7L3, AXIN1, BAG6, BAZ2A, BCL9L, BLTP2, BRD2, CABIN1,
CAPN15, CARM1, CCAR2, CCDC71, CHERP, CHMP4B, CHPF2, CIC, CLUH, CMTR1, CNOT1, CNOT3, CPSF7, CSNK1G2, DCAF15, DHX37, DHX38, DIDO1, DLST, DNM2, DOT1L, DVL3, EEF2, EHD1, EIF3B,
EIF4G1, ELF4, EPOP, ERF, FBRS, FLII, FLNA, GAK, GANAB, GATAD2A, GBF1, GCN1, GRAMD1A, GTF3C1, HCFC1, HDLBP, HELZ2, HIRA, HMGXB3, HNRNPL, HNRNPUL1, HTT, HUWE1, IGF2R, INF2,
INPPL1, INTS1, ISY1-RAB43, KDM2A, KDM5C, KHNYN, KHSRP, KMT2B, LAMP1, LASP1, LENG8, LMNB2, LONP1, LRP10, MAPKAPK2, MCM3AP, MED15, MGAT1, MINK1, MLLT6, MOGS, MYBBP1A, MYH9, MYO9B, NACC1,
NCOR2, NDOR1, NFKB2, NOP9, NPLOC4, NUCB1, NUMA1, OGFR, P4HB, PBX2, PCNX3, PES1, PHRF1, PIEZO1, PIM3, PKD1P1, PLXNB2, POLR2A, POM121, PPAN-P2RY11, PPARD, PPP6R1, PPRC1, PRKCSH, PRPF19,
PRPF8, PRR12, PRRC2A, PTBP1, PTPN23, RAB35, RAPGEF1, RAVER1, RELB, REXO1, RP11-958N24.1, RPTOR, RRBP1, SBF1, SBNO2, SCAF1, SDF4, SEC16A, SEC61A1, SEPTIN9, SETD1A, SETD1B, SF1, SKI, SLC12A4,
SLC1A5, SLC38A10, SLC39A7, SLC4A2, SMG5, SND1, SRC, SRCAP, SRRM2, STRN4, SUPT5H, SUPT6H, SYMPK, SZRD1, TAF15, TAOK2, TBC1D9B, TCF20, TGFB1, TICAM1, TLN1, TMEM259, TMEM63B, TNIP1, TRAPPC10,
TRIM25, TRIM28, TRIP10, TRRAP, U2AF2, UBE2Z, UBE3C, UBR4, UBTF, UNC93B1, UPF1, USP19, WDR1, WDR81, XAB2, ZC3H12A, ZC3H7B, ZDHHC5, ZMIZ2, ZNF316, ZNF592, ZNF598, ZNF777, ZNF865, ZSWIM8

Gene list: Hypodontia X-linked
